Organism: Rattus norvegicus
Source: Gene Ontology annotations
Aspect: molecular function
Evidence codes: IBA biological aspect of ancestor; IEA electronic annotation; ISO sequence orthology

Genes annotated directly (4):
- Fabp4 (fatty acid binding protein 4): enables, ISO
- Nppa (natriuretic peptide A): enables, IBA; IEA; ISO
- Nppb (natriuretic peptide B): enables, IBA; ISO
- Nppc (natriuretic peptide C): enables, IBA; IEA; ISO

Further genes annotated to more specific terms (28):
Crh Gphb5 Lep Jak1 Pthlh Fyn Ghsr Jak2 Col7a1 Ucn Gpha2 Gnas Ghrh Gnrh1 Gnao1 Vip Ptpn11 Jak3 Ucn3 Adcyap1 Socs2 Gh1 Psmc5 Gria1 Ucn2
Cck Pth Tyk2

GO term: hormone receptor binding
Binding to a receptor for a hormone.
Identifier: GO:0051427
Parent terms: is a signaling receptor binding
Child terms with annotated genes: growth hormone receptor binding (7); peptide hormone receptor binding (22)
